Pathway: eprosartan pharmacodynamics pathway
Species: Rattus norvegicus
Database: Rat Genome Database Pathway Ontology annotations
Description: The pathway of eprosartan-target interaction and of the biochemical or physiological responses to drug. The drug is an antagonist of the angiotensin II receptor type 1. Genetic variations can cause differences in the response of the organism to the drug.
Identifier: PW:0002060
Parent terms: is a eprosartan drug pathway
Evidence codes: ISO sequence orthology

Genes annotated directly: ISO from SMPDB (4):
- Ace (angiotensin I converting enzyme)
- Agt (angiotensinogen)
- Agtr1a (angiotensin II receptor, type 1a)
- Ren (renin)
